Organism: Homo sapiens
Source: Harmonizome dataset GO Biological Process Annotations 2023
Set type: biological process
Association: gene-biological process associations from curated gene annotations
Measurement: association by literature curation

Genes (17):
BMP4, SUCO, SERPINF2, HDAC2, WNT4, RUNX1, TGFB3, F2, RGCC, LARP6, VSIR, F2R, VIM, TGFB1, CREB3L1, AMELX, SCX

Gene list: positive regulation of collagen metabolic process
Any process that increases the frequency, rate or extent of the chemical reactions and pathways resulting in the metabolism of collagen, any of a group of fibrous proteins of very high tensile strength that form the main component of connective tissue in animals. (Gene Ontology, GO_0010714)
Link: http://amigo.geneontology.org/amigo/term/GO_0010714
